Transcription factor: ZNF432 (zinc finger protein 432)
Species: Homo sapiens
Database: ChEA3 tissue library, retina
Content: genes co-expressed with the factor in samples of this tissue

Co-expressed genes (300):
CLCN4 TTC3P1 ZNF540 GPRASP1 ZNF844 PAIP2B SYP BBS4 GET1 KRT222 SYNGR1 SCAMP5 ZNF772 ELOVL4 NAPB ZNF875 ZNF880 SHROOM2 ELMOD1 TMX4 NRL PDE6B PRPH2 CNKSR2 ATP8A2
DOC2B CACNA1F GUCY2D SEPTIN4 EZH1 RP5-1187M17.10 TUB ZSCAN18 TMEM237 NGRN BBS12 RNF170 YPEL2 GPR137B LAMP5 LHFPL3 DNAJC6 SNAP25 HIPK1 TJP2 PCMTD2 GNAT1 DDC ZNF577 MOAP1
ARL3 DLG4 KLHL8 CADM2 GUCA1A MAP2 LRIT2 AFF2 NSF IMPG1 ROM1 LNP1 GPM6B ABCA4 TTBK2 PROM1 MTUS1 VASH1 CDS1 CNNM4 CYTH1 RAB18 AIPL1 ANO2 OSBP2
TULP1 GNB5 CNGB1 DOK6 SYNPR CPE TSPAN3 LGALSL TERF2IP OXR1 CNGA1 VOPP1 AMPH ADD1 CRX NDFIP1 NAP1L2 SLC9A6 CABP5 KIFAP3 DIRAS2 GNB1 ZNF41 FABP12 HLF
ZNF181 CACNB2 CABP4 PLA2G4C CAMK1D SLC24A1 RS1 RPGRIP1 ALDOC AP3M2 NECAP1 ZNF780B CPEB3 SYT1 FRMPD1 SLC12A5 KCNV2 GRIA3 ENDOV MYNN ESRRG MAK AMIGO1 WIF1 KCTD7
RTN4RL1 FMN1 AC025335.1 SCAPER MAPK4 PPM1E PCSK2 REEP6 RBM11 ADCY1 CDKL2 ZNF615 MTMR7 GABRB3 RASSF2 MAP7 PPP2R2B ZPBP CAMTA1 GAD1 ABCG1 CPLX4 CFAP47 UNC13B HDC
CA2 GRK1 SLC6A6 VPS37A CYB5D1 DNM3 HPCAL4 KCNB1 ATP1A3 GABARAPL1 RAX2 PDE6G PLEKHB1 ARL13B BBS7 SERPINI1 SV2B GNAZ UBE2QL1 RHPN2 PNMA8A CDS2 PDE6A SMIM10L2A WDR20
GUCA1C CDC42EP4 DGKE RABEP1 DYRK1A FAM169A PRKACB GRTP1 NDUFA5 MADD WDR47 ZNF808 UNC119 ARHGEF9 PPP1R16B RETREG3 DSCAML1 GRIK1 URI1 RP11-795F19.5 NDRG3 RHO ENO2 TPD52 SAMD7
GUCY1B1 PLCH2 GABRG1 NEURL1 RGS9BP GLB1L2 FRMPD2 PCARE GPR160 PHLPP2 GLMN MEF2C ARR3 LRIT3 LRRC39 LRTM1 PRCD SIPA1L2 MINAR1 PLCD4 PPM1H RDH12 KCNJ14 DRD1 TNRC6C
JPH3 GUCA1B SYNJ1 LRRC49 NXNL1 TIGD4 LRIT1 TMEM215 DRC3 SGIP1 GNGT1 WI2-1896O14.1 TRPV1 PSD SPTBN5 CAMSAP1 TMEM196 TAFA3 RP1L1 DNAJC27 PCBP3 DNAJC18 CBX7 C18orf32 ATP6V1B2
RP11-554D14.2 NKAPL PTPRT ANKRD12 PPM1B PACSIN1 CIPC NKIRAS1 PLCXD2 CACNA2D4 USH1C SLC8A3 WDR17 SLC32A1 RIMS2 MCUR1 GRK7 SERF1B SYT9 UBL3 TMEM221 GABRG3 RRH CNTN4 PDZPH1P
BICDL1 AGT OLFM3 TLCD5 CARTPT CPLX3 FAIM RAB39B ATP6V0A1 NDRG2 TRDN SIK2 HCN1 CEP120 HOOK1 PPP1R3F ASB8 TSPAN7 FSCN2 USH2A SNX10 SERINC4 BBOF1 ACSL6 DHPS
